acute megakaryoblastic leukemia cell line
Homo sapiens, Harmonizome dataset TISSUES Text-mining Tissue Protein Expression Evidence Scores

Acute megakaryoblastic leukemia is a form of leukemia where a majority of the blasts are megakaryoblastic. (BRENDA Tissue and Enzyme Source Ontology, BTO_0004961)

Set type: tissue
Association: protein-tissue associations from automated text-mining of biomedical literature
Measurement: association by text-mining

Genes (48):
- TUBB1 (tubulin beta 1 class VI)
- FXR2 (FMR1 autosomal homolog 2)
- TUBB (tubulin beta class I)
- NFYA (nuclear transcription factor Y subunit alpha)
- USF1 (upstream transcription factor 1)
- CDA (cytidine deaminase)
- IL3 (interleukin 3)
- JAK3 (Janus kinase 3)
- PI3 (peptidase inhibitor 3)
- NR0B1 (nuclear receptor subfamily 0 group B member 1)
- RUNX1 (RUNX family transcription factor 1)
- FOXO1 (forkhead box O1)
- CBS (cystathionine beta-synthase)
- BCL2L11 (BCL2 like 11)
- PF4 (platelet factor 4)
- CSF2 (colony stimulating factor 2)
- KITLG (KIT ligand)
- BCL2 (BCL2 apoptosis regulator)
- RGS18 (regulator of G protein signaling 18)
- HELLS (helicase, lymphoid specific)
- THPO (thrombopoietin)
- CASP9 (caspase 9)
- IL9 (interleukin 9)
- EPRS1 (glutamyl-prolyl-tRNA synthetase 1)
- AKT1 (AKT serine/threonine kinase 1)
- CDKN1A (cyclin dependent kinase inhibitor 1A)
- EVPL (envoplakin)
- RGS16 (regulator of G protein signaling 16)
- CCR4 (C-C motif chemokine receptor 4)
- MCF2 (MCF.2 cell line derived transforming sequence)
- SMARCA4 (SWI/SNF related BAF chromatin remodeling complex subunit ATPase 4)
- KIT (KIT proto-oncogene, receptor tyrosine kinase)
- SMARCA2 (SWI/SNF related BAF chromatin remodeling complex subunit ATPase 2)
- CD34 (CD34 molecule)
- PGRMC1 (progesterone receptor membrane component 1)
- CXCL12 (C-X-C motif chemokine ligand 12)
- PTPN1 (protein tyrosine phosphatase non-receptor type 1)
- VAV1 (vav guanine nucleotide exchange factor 1)
- PRKDC (protein kinase, DNA-activated, catalytic subunit)
- EPOR (erythropoietin receptor)
- STAT6 (signal transducer and activator of transcription 6)
- STAT3 (signal transducer and activator of transcription 3)
- GRB2 (growth factor receptor bound protein 2)
- CXCR4 (C-X-C motif chemokine receptor 4)
- PTPN3 (protein tyrosine phosphatase non-receptor type 3)
- CDKN1B (cyclin dependent kinase inhibitor 1B)
- HSPD1 (heat shock protein family D (Hsp60) member 1)
- TXN (thioredoxin)
